# negative regulation of cardiac muscle hypertrophy (GO:0010614)

Organism: Homo sapiens
Source: miEAA, GO Annotations indirect mature

microRNAs (162):
hsa-miR-96-5p, hsa-miR-24-3p, hsa-miR-551b-5p, hsa-miR-6867-5p, hsa-miR-17-3p, hsa-miR-6731-3p, hsa-miR-329-3p, hsa-miR-122b-3p, hsa-miR-3065-3p, hsa-miR-3661, hsa-miR-155-5p, hsa-miR-211-5p, hsa-miR-519e-5p, hsa-miR-34a-5p, hsa-miR-154-5p, hsa-miR-1260b, hsa-miR-6715b-3p, hsa-miR-548x-5p, hsa-miR-20a-5p, hsa-miR-4328, hsa-miR-373-5p, hsa-miR-27b-3p, hsa-miR-20b-5p, hsa-miR-34c-5p, hsa-miR-670-3p,
hsa-miR-30a-3p, hsa-miR-145-5p, hsa-miR-509-5p, hsa-miR-144-5p, hsa-miR-22-3p, hsa-miR-30a-5p, hsa-miR-5695, hsa-miR-548f-5p, hsa-miR-146a-5p, hsa-miR-8485, hsa-miR-3941, hsa-miR-203a-3p, hsa-miR-125b-5p, hsa-miR-6823-3p, hsa-miR-548c-3p, hsa-miR-7159-5p, hsa-miR-483-3p, hsa-miR-548aj-5p, hsa-miR-302a-5p, hsa-miR-200b-3p, hsa-miR-106b-5p, hsa-miR-363-3p, hsa-miR-6761-3p, hsa-miR-631, hsa-miR-204-5p,
hsa-miR-93-5p, hsa-miR-224-5p, hsa-miR-616-3p, hsa-miR-5006-3p, hsa-miR-335-3p, hsa-miR-449b-5p, hsa-miR-34a-3p, hsa-miR-3666, hsa-miR-362-3p, hsa-miR-377-3p, hsa-miR-106a-5p, hsa-miR-623, hsa-miR-144-3p, hsa-miR-125a-5p, hsa-miR-548aw, hsa-miR-301b-3p, hsa-miR-191-5p, hsa-miR-548g-5p, hsa-miR-548az-5p, hsa-miR-8076, hsa-miR-130b-3p, hsa-miR-4528, hsa-miR-1468-3p, hsa-miR-6891-3p, hsa-miR-26a-5p,
hsa-miR-509-3-5p, hsa-miR-335-5p, hsa-miR-574-5p, hsa-miR-205-5p, hsa-miR-29b-3p, hsa-miR-200c-3p, hsa-miR-4668-5p, hsa-miR-513a-5p, hsa-miR-4295, hsa-miR-181a-5p, hsa-miR-627-3p, hsa-miR-515-5p, hsa-miR-519d-5p, hsa-miR-4783-5p, hsa-miR-30d-5p, hsa-miR-4755-5p, hsa-miR-182-5p, hsa-miR-5088-3p, hsa-miR-1271-5p, hsa-miR-130a-3p, hsa-miR-6778-3p, hsa-miR-139-5p, hsa-miR-27a-3p, hsa-miR-23b-3p, hsa-miR-96-3p,
hsa-miR-526b-3p, hsa-miR-9-5p, hsa-miR-29c-3p, hsa-miR-574-3p, hsa-miR-301a-3p, hsa-miR-4267, hsa-miR-6715a-3p, hsa-miR-18a-5p, hsa-miR-548au-3p, hsa-miR-92a-3p, hsa-miR-34b-3p, hsa-miR-935, hsa-miR-186-5p, hsa-miR-30e-5p, hsa-miR-499a-3p, hsa-miR-1277-3p, hsa-miR-4799-5p, hsa-miR-548t-5p, hsa-miR-1226-3p, hsa-miR-129-5p, hsa-miR-410-3p, hsa-miR-421, hsa-miR-519c-3p, hsa-miR-296-5p, hsa-miR-454-3p,
hsa-miR-519b-3p, hsa-miR-603, hsa-miR-10b-5p, hsa-miR-30b-5p, hsa-miR-449a, hsa-miR-505-3p, hsa-miR-519a-3p, hsa-miR-4418, hsa-miR-933, hsa-miR-101-3p, hsa-miR-4286, hsa-miR-4717-5p, hsa-miR-888-5p, hsa-miR-4789-3p, hsa-miR-17-5p, hsa-miR-5582-3p, hsa-miR-183-5p, hsa-miR-4793-5p, hsa-miR-519d-3p, hsa-miR-29a-3p, hsa-miR-5196-3p, hsa-miR-31-5p, hsa-miR-452-5p, hsa-miR-1305, hsa-miR-8062,
hsa-miR-199a-5p, hsa-miR-2114-3p, hsa-miR-30c-5p, hsa-miR-5701, hsa-miR-499b-3p, hsa-miR-6072, hsa-miR-326, hsa-miR-21-3p, hsa-miR-19b-3p, hsa-miR-371b-5p, hsa-miR-19a-3p, hsa-miR-616-5p
